protein serine/threonine phosphatase inhibitor activity
Macaca mulatta, Gene Ontology annotations

Binds to and stops, prevents or reduces the activity of a serine/threonine protein phosphatase, an enzyme that catalyzes the reaction: protein serine/threonine phosphate + H2O = protein serine/threonine + phosphate.

Identifier: GO:0004865
Parent terms: is a protein phosphatase inhibitor activity
Aspect: molecular function
Evidence codes: IBA biological aspect of ancestor; IEA electronic annotation

Genes annotated directly (3):
- PABIR2 (PABIR family member 2): enables, IEA; IBA
- PABIR3 (PABIR family member 3): enables, IEA; IBA
- PPP1R17 (protein phosphatase 1 regulatory subunit 17): enables, IBA; IEA

Genes annotated directly: enables, IBA (5):
LOC697876 PPP1R14A PPP1R14B PPP1R14C PPP1R14D

Genes annotated directly: enables, IEA (5):
PPP4R4, PPP1R11, TRIR, MYOZ1, TPRN
